# HSP90AB1

Organism: Homo sapiens
Source: Enrichr library huMAP
Set type: proteins that physically interact with the named protein or belong to its complex
Resource: http://proteincomplexes.org/

Genes (9):
RPS15A RPS20 RPL3 RPL27A RPL11 RPS3 RPL21 RPL30 RPS9
